Relations of Homo sapiens PRKAG3 in MSigDB transcription factor motif sets, through Pathway Commons

PRKAG3 has its expression controlled by JUN; MAZ; NF1; REPIN1.